Organism: Homo sapiens
Source: Harmonizome dataset GeneRIF Biological Term Annotations
Set type: biological term
Association: gene-biological term associations from literature-supported statements describing functions of genes
Measurement: association by literature curation

Genes (98):
- ADA (adenosine deaminase)
- ANXA5 (annexin A5)
- APOE (apolipoprotein E)
- AURKA (aurora kinase A)
- AURKB (aurora kinase B)
- BCL2 (BCL2 apoptosis regulator)
- BRCA1 (BRCA1 DNA repair associated)
- CA9 (carbonic anhydrase 9)
- CALB2 (calbindin 2)
- CALCA (calcitonin related polypeptide alpha)
- CASP3 (caspase 3)
- CCL11 (C-C motif chemokine ligand 11)
- CCL17 (C-C motif chemokine ligand 17)
- CCL2 (C-C motif chemokine ligand 2)
- CCL22 (C-C motif chemokine ligand 22)
- CD247 (CD247 molecule)
- CD3D (CD3 delta subunit of T-cell receptor complex)
- CDX2 (caudal type homeobox 2)
- CEACAM5 (CEA cell adhesion molecule 5)
- CLDN3 (claudin 3)
- CLDN4 (claudin 4)
- CLDN7 (claudin 7)
- COL18A1 (collagen type XVIII alpha 1 chain)
- CRP (C-reactive protein)
- CXCL11 (C-X-C motif chemokine ligand 11)
- CXCL8 (C-X-C motif chemokine ligand 8)
- DES (desmin)
- ERBB2 (erb-b2 receptor tyrosine kinase 2)
- EZH2 (enhancer of zeste 2 polycomb repressive complex 2 subunit)
- FASLG (Fas ligand)
- FBLIM1 (filamin binding LIM protein 1)
- FLT1 (fms related receptor tyrosine kinase 1)
- HMGB1 (high mobility group box 1)
- HOXB5 (homeobox B5)
- HSPA4 (heat shock protein family A (Hsp70) member 4)
- IGF1 (insulin like growth factor 1)
- IGF2BP2 (insulin like growth factor 2 mRNA binding protein 2)
- IGFBP2 (insulin like growth factor binding protein 2)
- IL17A (interleukin 17A)
- ITGAV (integrin subunit alpha V)
- ITGB1 (integrin subunit beta 1)
- KRT19 (keratin 19)
- KRT5 (keratin 5)
- KRT6A (keratin 6A)
- KRT6B (keratin 6B)
- LDHA (lactate dehydrogenase A)
- LGALS3 (galectin 3)
- LOXL2 (lysyl oxidase like 2)
- LOXL3 (lysyl oxidase like 3)
- MDK (midkine)
- MMP2 (matrix metallopeptidase 2)
- MMP8 (matrix metallopeptidase 8)
- MMP9 (matrix metallopeptidase 9)
- MSLN (mesothelin)
- MUC1 (mucin 1, cell surface associated)
- MUC16 (mucin 16, cell surface associated)
- MUC5B (mucin 5B, oligomeric mucus/gel-forming)
- NACC1 (nucleus accumbens associated 1)
- NEWENTRY
- NKX2-1 (NK2 homeobox 1)
- NTN4 (netrin 4)
- NTRK1 (neurotrophic receptor tyrosine kinase 1)
- PAK1 (p21 (RAC1) activated kinase 1)
- PARVA (parvin alpha)
- PARVB (parvin beta)
- PLG (plasminogen)
- PPARA (peroxisome proliferator activated receptor alpha)
- PPARD (peroxisome proliferator activated receptor delta)
- PPARG (peroxisome proliferator activated receptor gamma)
- RSF1 (remodeling and spacing factor 1)
- S100A4 (S100 calcium binding protein A4)
- SCARA3 (scavenger receptor class A member 3)
- SEPTIN9 (septin 9)
- SHOX2 (SHOX homeobox 2)
- SLC28A3 (solute carrier family 28 member 3)
- SLC29A1 (solute carrier family 29 member 1 (Augustine blood group))
- SLC29A2 (solute carrier family 29 member 2)
- SLC29A4 (solute carrier family 29 member 4)
- SLC2A1 (solute carrier family 2 member 1)
- SPP1 (secreted phosphoprotein 1)
- STAT1 (signal transducer and activator of transcription 1)
- TACSTD2 (tumor associated calcium signal transducer 2)
- TERT (telomerase reverse transcriptase)
- TGFB1 (transforming growth factor beta 1)
- TLR1 (toll like receptor 1)
- TLR3 (toll like receptor 3)
- TLR4 (toll like receptor 4)
- TLR7 (toll like receptor 7)
- TLR9 (toll like receptor 9)
- TNF (tumor necrosis factor)
- TNFRSF11B (TNF receptor superfamily member 11b)
- TNFSF10 (TNF superfamily member 10)
- TP53 (tumor protein p53)
- TUBB3 (tubulin beta 3 class III)
- VEGFA (vascular endothelial growth factor A)
- WEE1 (WEE1 G2 checkpoint kinase)
- WFDC2 (WAP four-disulfide core domain 2)
- XIAP (X-linked inhibitor of apoptosis)

Set: effusions
